# decreased left ventricle developed pressure

Organism: Mus musculus
Source: Mouse Genome Informatics, Mammalian Phenotype annotations of single-gene genotypes

decrease in the difference between left ventricular systolic and diastolic pressures

Genes whose perturbation gives this phenotype (6):
- Cnot3 (CCR4-NOT transcription complex, subunit 3): Cnot3<tm1Pngr>/Cnot3<+> PMID:20371351
- Des (desmin): Des<tm1Cba>/Des<tm1Cba> PMID:11827695
- Fgf2 (fibroblast growth factor 2): Fgf2<tm1Doe>/Fgf2<tm1Doe> PMID:9461194
- Pkn1 (protein kinase N1): Pkn1<tm1Ajmc>/Pkn1<tm1Ajmc> PMID:29045568
- Terc (telomerase RNA component): Terc<tm1Rdp>/Terc<tm1Rdp> PMID:12505991
- Timp3 (tissue inhibitor of metalloproteinase 3): Timp3<tm1Rkho>/Timp3<tm1Rkho> PMID:15262835

Identifier: MP:0003824
Synonyms: decreased left ventricular developed pressure; decreased LVDP; reduced left ventricular developed pressure; reduced LVDP
Parent terms: is a abnormal heart left ventricle pressure
